GO term: sperm individualization
Species: Macaca mulatta
Database: Gene Ontology annotations
Description: The resolution of the male germline syncytium or cyst into individual gametes by packaging each spermatid into its own plasma membrane.
Identifier: GO:0007291
Parent terms: is a developmental process involved in reproduction; is a cellularization; part of spermatid development
Aspect: biological process
Evidence codes: IBA biological aspect of ancestor

Genes annotated directly (2):
- CFAP20 (cilia and flagella associated protein 20): involved in, IBA
- SPEM1 (spermatid maturation 1): involved in, IBA
